# assembly of large subunit precursor of preribosome

Organism: Caenorhabditis elegans
Source: Gene Ontology annotations
Aspect: biological process
Evidence codes: IBA biological aspect of ancestor

The aggregation, arrangement and bonding together of a set of components to form the large subunit precursor of the preribosome.

Genes annotated directly (1):
- eif-6 (Eukaryotic translation initiation factor 6): involved in, IBA

Identifier: GO:1902626
Synonyms: preribosome, large subunit precursor formation
Parent terms: is a protein-RNA complex assembly; part of ribosomal large subunit assembly
